# obstructive lung disease

Organism: Homo sapiens
Source: Harmonizome dataset DISEASES Experimental Gene-Disease Association Evidence Scores
Set type: disease
Association: gene-disease associations by integrating evidence from experimental studies
Measurement: genetic association by data aggregation from genome-wide association and other genetic association studies

Genes (219):
GSTCD, ZPBP2, NOTCH4, IKZF3, INTS12, MFAP2, PBX2, TSLP, CHI3L1, STAC2, CRB1, IKZF4, SLC30A8, TNS1, TWIST2, IL33, USP38, HLA-DQA2, TOP2A, HTR4, FAM13A, CFDP1, CCDC38, CDK2, ADAM19,
ZSCAN31, ZKSCAN3, HLA-DPA1, NCR3, HNMT, ADGRG6, IL18R1, IL33R, MAGEE1, NRG1, RAB4B, SMAD3, HLA-DOA, PYHIN1, GSDMA, ARMC2, C1orf53, IL2RB, ANTXR1, LINC02869, ORMDL3, IL6R, EMSY, HLA-DQA1, SPATA9,
SUMF1, MECOM, MRPS6, PDE4D, FTO, PTCH1, TUSC3, PID1, DENND1B, GAB1, DMRTB1, ASB1, DAAM2, LDB2, HHIP, RORA, CD96, GSDMB, HYKK, OR5V1, THSD4, IL13, CHRNA5, WWOX, SLC22A5,
MSH6, ARHGEF38, CDC123, CDYL, RAD50, TSPYL4, TSPYL1, PLCE1, ST8SIA2, PRKAA2, ANXA5, PRKG1, CCDC91, TET2, SYNE2, BICD1, RBM19, CHCHD2P9, SVEP1, ERO1B, ADCY2, SPATA13, LY6G6F, PCDH8, DCDC2,
NT5DC1, MAP3K2, KYAT3, ZNF462, SPATS2L, IREB2, PTPRD, TAF7, RARB, KCNMA1, TMEM163, DLG2, MICB, PCDH15, SNURF, CALN1, SCG3, CARINH, RIPOR2, VAT1L, PLXNA4, PPP1R14C, ITGA1, VPS53, FBXO38,
COL1A2, ACKR3, DCLK1, MARCHF5, ARHGEF10, SLC24A3, FMO4, PGBD1, ADARB1, LRMDA, PDZRN3, CHRNA3, CNIH3, PCDH9, ZNF28, DNAJC1, C15orf32, APP, DEUP1, ZNF665, SNRPF, ACO1, NWD2, NDFIP1, TRIM71,
MMP15, DKK2, CIMIP1, KCNS3, RAB5B, PDIA4, ANXA2, SLC16A10, SNTG1, SRP72, SEZ6L, RHBDD1, ANK1, SCAND3, TRIM27, DLEU1, ZNF644, NTN4, VSIR, ADARB2, TBXT, PDE9A, LRRC9, NID2, TMEM72,
CTNND2, TBCK, LCE3C, CDH23, MPP7, RPL10AP3, SEMA3D, USP15, PRKCE, KANSL1, CBLN2, WNT3, GNGT1, AGL, PTPRH, WDR11, ITPR1, GTF2H4, HNF1B, SECTM1, SEMA7A, SOX30, CDRT4, MAVS, CPO,
NUCKS1, S100B, COL22A1, TRPM8, KANK1, CSMD1, ZNF311, ABT1, MAP3K13, DENND1A, CNTLN, SEPTIN9, HERC5, MAPT, SYT10, GSTO2, FHIT, KCNH5, TRPC6
